Organism: Homo sapiens
Source: Harmonizome
Phenotype-causing gene mutations of human phenotypes from disease knowledgebases

BTK, CFTR, FLNA (cor pulmonale; A congestive heart failure that involves a failure of the right side of the heart and is characterized by an enlargement of the right ventricle of the heart as a response to increased resistance or high blood pressure in the lungs. (Human Disease Ontology, DOID_8515))
GJA1 (thin anteverted nares; This bundled term will be made obsolete in future versions of the HPO and should not be used for new annotations. (Human Phenotype Ontology, HP_0004495))
PCK1, PCK2, SLC22A5 (impaired gluconeogenesis; An impairment of gluconeogenesis. (Human Phenotype Ontology, HP_0005959))
EWSR1, STK11, TP53, WT1 (neoplasia of the nasopharynx)
GLI3 (1-5 toe syndactyly; Syndactyly with fusion of toes one to five (complete syndactyly of all toes of the foot). (Human Phenotype Ontology, HP_0010713))
PLEC (onychogryposis of toenails; Thickened toenails. (Human Phenotype Ontology, HP_0008401))
RBM8A (edema of the dorsum of feet; An abnormal accumulation of fluid beneath the skin on the back of the feet. (Human Phenotype Ontology, HP_0012098))
MEFV, PRG4, TREX1 (pericarditis; A pericardium disease that is characterized by an inflammation of the pericardium and has_symptom chest pain. (Human Disease Ontology, DOID_1787))
PORCN, SF3B4, SMOC1, WNT10B, WNT7A (oligodactyly (feet); A developmental defect resulting in the presence of fewer than the normal number of toes. (Human Phenotype Ontology, HP_0001849))
DNAAF3, DNAI1, DNAAF4, DNAAF11 (immotile cilia)
ANOS1, CYP19A1 (eunuchoid habitus; A body habitus that is tall, slim and underweight, with long legs and long arms (i.e., arm span exceeds height by 5 cm or more). (Human Phenotype Ontology, HP_0003782))
VANGL1 (sacral lipoma; Presence of a lipoma in the region of the sacrum. (Human Phenotype Ontology, HP_0012033))
SPART, STRADA (midface prominence; Anterior positioning of the infraorbital and perialar regions, or increased convexity of the face, or increased nasolabial angle. (Human Phenotype Ontology, HP_0012371))
FOXI1, KCNJ10, SLC26A4 (enlarged vestibular aqueduct; OMIM mapping confirmed by DO. [SN]. (Human Disease Ontology, DOID_0050332))
HPS1, OCA2 (freckles in sun-exposed areas)
GALNS, GLB1, GUSB (proximal tapering of metacarpals; Some or all of the metacarpal bones (i.e., metacarpal II to V) have a pointed proximal appearance. (Human Phenotype Ontology, HP_0006119))
GLI3 (mesoaxial foot polydactyly; The presence of a supernumerary toe (not a hallux) involving the third or fourth metatarsal with associated osseous syndactyly. (Human Phenotype Ontology, HP_0010112))
ERCC4, NOD2 (papule; A circumscribed, solid elevation of skin with no visible fluid, varying in size from a pinhead to less than 10mm in diameter at the widest point. (Human Phenotype Ontology, HP_0200034))
TFAP2A (postauricular pit; Benign congenital lesion of the postauricular soft tissue consisting of a blind-ending narrow tube or pit. (Human Phenotype Ontology, HP_0004464))
AIP, GNAS, MEN1, SSTR5 (pituitary prolactin cell adenoma; A type of pituitary adenoma originating in prolactin secreting cells. This kind of adenoma is characterized by overproduction of prolactin, and may cause loss of menstrual periods and breast milk production in women. (Human Phenotype Ontology, HP_0006767))
B3GALT6, GLI3 (radial head subluxation; Partial dislocation of the head of the radius. (Human Phenotype Ontology, HP_0003048))
GNAS, GNAS-AS1, STX16 (low urinary cyclic amp response to pth administration)
EBP (tarsal stippling; The presence of abnormal punctate (speckled, dot-like) calcifications in one or more tarsal bones. (Human Phenotype Ontology, HP_0008131))
ASCC1, CTHRC1, MSR1 (barrett esophagus; Metaplasia of the lower esophagus that is characterized by replacement of squamous epithelium with columnar epithelium, occurs especially as a result of chronic gastroesophageal reflux, and is associated with an increased risk for esophageal carcinoma. (BRENDA Tissue and Enzyme Source Ontology, BTO_0003427))
HYLS1 (proximal tibial hypopolasia; Removed logical definition that used anonymous class. Requested new term from UBERON: 'proximal tibia' (Human Phenotype Ontology, HP_0006379))
COL6A1, COL6A2, COL6A3 (hyperextensibility at wrists; The ability of the wrist joints to move beyond their normal range of motion. (Human Phenotype Ontology, HP_0005072))
ANO3, C19orf12, COASY, THAP1 (oromandibular dystonia; A focal dystonia that is characterized by distortions of the mouth and tongue. (Human Disease Ontology, DOID_0050843))
ABCA4, CNGB3 (retinitis pigmentosa inversa; A variant of retinitis pigmentosa characterized by areas of choroidal degeneration with pigment migration and bony spicule formation in the macular area. In contrast to more typical forms of RP, this anomaly destroys central vision, leaving peripheral vision intact. (Human Phenotype Ontology, HP_0008035))
GPC3, SBDS (narrow sacroiliac notch; The sacroiliac joint in the bony pelvis connects the sacrum and the ilium of the pelvis, which are joined by strong ligaments. The notch is located directly superior to the joint. This term refers to a reduction in the lateral dimension of the notch. (Human Phenotype Ontology, HP_0008803))
ALX3, ANKRD11, ATRX (widely-spaced incisors)

Collection: HPO Gene-Disease Associations
